congenital stationary night blindness autosomal dominant 3
Saccharomyces cerevisiae S288C, Alliance of Genome Resources disease annotations

A congenital stationary night blindness characterized by autosomal dominant inheritance that has material basis in heterozygous mutation in the GNAT1 gene on chromosome 3p21.

Identifier: DOID:0110715
Synonyms: CSNBAD3; Nougaret type congenital stationary night blindness
Parent terms: is a congenital stationary night blindness; is a autosomal dominant disease
Evidence codes: IEA electronic annotation

Associated genes (2):
- GPA1 (guanine nucleotide-binding protein subunit alpha): implicated via orthology, IEA based on GNAT1 (Hsa)
- GPA2 (guanine nucleotide-binding protein subunit alpha): implicated via orthology, IEA based on GNAT1 (Hsa)
